Philander opossum: curated Gene Ontology annotations
Source: UniProt-GOA
Evidence codes: ISS sequence or structural similarity

mitochondrial inner membrane (cellular component, GO:0005743)
- MT-CYB (Cytochrome b): located in, ISS
